GO term: protein tyrosine/serine/threonine phosphatase activity
Species: Sus scrofa
Database: Gene Ontology annotations
Description: Catalysis of the reactions: protein serine + H2O = protein serine + phosphate; protein threonine phosphate + H2O = protein threonine + phosphate; and protein tyrosine phosphate + H2O = protein tyrosine + phosphate.
Identifier: GO:0008138
Parent terms: is a phosphoprotein phosphatase activity
Child terms with annotated genes: JUN kinase phosphatase activity (1); MAP kinase tyrosine/serine/threonine phosphatase activity (13)
Aspect: molecular function
Evidence codes: IBA biological aspect of ancestor; IEA electronic annotation; ISS sequence or structural similarity

Genes annotated directly (2):
- DUSP29 (dual specificity phosphatase 29): enables, IEA; IBA; ISS
- DUSP23 (dual specificity phosphatase 23): enables, IBA; IEA

Genes annotated directly: enables, IEA (68):
- CDC14A (cell division cycle 14A)
- CDC14B (cell division cycle 14B)
- CDKN3 (cyclin dependent kinase inhibitor 3)
- DUSP1 (dual specificity phosphatase 1)
- DUSP10 (dual specificity phosphatase 10)
- DUSP11 (dual specificity phosphatase 11)
- DUSP14 (dual specificity phosphatase 14)
- DUSP15 (dual specificity phosphatase 15)
- DUSP16 (dual specificity phosphatase 16)
- DUSP18 (dual specificity phosphatase 18)
- DUSP19 (dual specificity phosphatase 19)
- DUSP2 (dual specificity phosphatase 2)
- DUSP22 (dual specificity phosphatase 22)
- DUSP28 (dual specificity phosphatase 28)
- DUSP4 (dual specificity phosphatase 4)
- DUSP5 (dual specificity phosphatase 5)
- DUSP6 (dual specificity phosphatase 6)
- DUSP8 (dual specificity phosphatase 8)
- DUSP9 (dual specificity phosphatase 9)
- EPM2A (EPM2A glucan phosphatase, laforin)
- F1RWZ8
- LOC100620540
- MTMR3 (myotubularin related protein 3)
- POC1A (POC1 centriolar protein A)
- PPM1F (protein phosphatase, Mg2+/Mn2+ dependent 1F)
- PTP4A1 (protein tyrosine phosphatase 4A1)
- PTPDC1 (protein tyrosine phosphatase domain containing 1)
- PTPMT1 (protein tyrosine phosphatase mitochondrial 1)
- PTPN1 (protein tyrosine phosphatase non-receptor type 1)
- PTPN11 (protein tyrosine phosphatase non-receptor type 11)
- PTPN12 (protein tyrosine phosphatase non-receptor type 12)
- PTPN13 (protein tyrosine phosphatase non-receptor type 13)
- PTPN14 (protein tyrosine phosphatase non-receptor type 14)
- PTPN18 (protein tyrosine phosphatase non-receptor type 18)
- PTPN2 (protein tyrosine phosphatase non-receptor type 2)
- PTPN20 (protein tyrosine phosphatase non-receptor type 20)
- PTPN21 (protein tyrosine phosphatase non-receptor type 21)
- PTPN22 (protein tyrosine phosphatase non-receptor type 22)
- PTPN23 (protein tyrosine phosphatase non-receptor type 23)
- PTPN3 (protein tyrosine phosphatase non-receptor type 3)
- PTPN4 (protein tyrosine phosphatase non-receptor type 4)
- PTPN5 (protein tyrosine phosphatase non-receptor type 5)
- PTPN6 (protein tyrosine phosphatase non-receptor type 6)
- PTPN7 (protein tyrosine phosphatase non-receptor type 7)
- PTPN9 (protein tyrosine phosphatase non-receptor type 9)
- PTPRA (protein tyrosine phosphatase receptor type A)
- PTPRB (protein tyrosine phosphatase receptor type B)
- PTPRC (protein tyrosine phosphatase receptor type C)
- PTPRD (protein tyrosine phosphatase receptor type D)
- PTPRE (protein tyrosine phosphatase receptor type E)
- PTPRF (protein tyrosine phosphatase receptor type F)
- PTPRG (protein tyrosine phosphatase receptor type G)
- PTPRH (protein tyrosine phosphatase receptor type H)
- PTPRJ (protein tyrosine phosphatase receptor type J)
- PTPRK (protein tyrosine phosphatase receptor type K)
- PTPRM (protein tyrosine phosphatase receptor type M)
- PTPRN2 (protein tyrosine phosphatase receptor type N2)
- PTPRO (protein tyrosine phosphatase receptor type O)
- PTPRQ (protein tyrosine phosphatase receptor type Q)
- PTPRR (protein tyrosine phosphatase receptor type R)
- PTPRT (protein tyrosine phosphatase receptor type T)
- PTPRU (protein tyrosine phosphatase receptor type U)
- PTPRV (protein tyrosine phosphatase receptor type V)
- PTPRZ1 (protein tyrosine phosphatase receptor type Z1)
- RNGTT (RNA guanylyltransferase and 5'-phosphatase)
- SSH1 (slingshot protein phosphatase 1)
- SSH2 (slingshot protein phosphatase 2)
- SSH3 (slingshot protein phosphatase 3)

Genes annotated directly: enables, IEA; IBA (5):
- DUSP12 (dual specificity phosphatase 12)
- DUSP13B (dual specificity phosphatase 13B)
- DUSP26 (dual specificity phosphatase 26)
- DUSP3 (dual specificity phosphatase 3)
- STYXL2 (serine/threonine/tyrosine interacting like 2)
